Organism: Mus musculus
Source: CellMarker 2.0
Tissue: Brain
Condition: Glioblastoma

Marker genes (2):
- Klrb1c (killer cell lectin-like receptor subfamily B member 1C): reported as NK1.1; experiment (PMID 32764562)
- Itga2 (integrin alpha 2): experiment (PMID 32764562)

Cell type: Natural killer cell, Brain, Glioblastoma
Cell Ontology: CL:0000623
Papers: Immune phenotyping of diverse syngeneic murine brain tumors identifies immunologically distinct types. Nature communications 2020 (PMID 32764562)
